# TLX1 (T cell leukemia homeobox 1)

Organism: Homo sapiens
Source: ChEA3 tissue library, prostate
Content: genes co-expressed with the factor in samples of this tissue

Co-expressed genes (300):
RP3-422G23.4, VIL1, CENPV, PRSS21, SMC1B, OLFM3, ACTL8, C6orf15, ESX1, TMPRSS5, RSPO4, CGB2, RP11-746P2.3, DAZ1, JPH3, C7orf33, RIBC2, RP11-402P6.15, AC010091.1, CLPSL2, SSX3, TNFSF8, GRIN2D, TM4SF5, PON1,
CILP2, H1-9P, ACTG1P22, PRSS41, GRM8, SSX2, HSPA2, RP11-407N17.3, MEIOB, NMU, MSRB1P1, HOXA4, GUCY2D, PXMP2, NRTN, SMPDL3A, GABRB1, GFY, IQSEC2, ASB9, CRABP1, DMRTB1, IGLV11-55, PDCL2, HNF4G,
DDX43P3, HOXC10, SAP25, PAPSS1, SOX2, SRRM3, AMER3, TMT1B, ANKRD13B, ZBED10P, SSX2B, SMTNL2, TCF15, AF277315.13, LIG1, MAGEL2, CCND1, ZNF729, INA, SLITRK6, SSX9P, VWA5B2, KIF5A, MFSD6L, ANKRD26P1,
SNRPF, ACY3, GUCY1A2, CLRN3, CTAG1A, UNG, BMP6P1, CTAG1B, PEG10, BAIAP2L2, RAB39A, SLC8A2, FAM111B, MYCN, CRLF1, ALDH3A2, GABRB2, GCK, SSX6P, CTD-3187F8.6, A1CF, RP11-1E11.1, APLN, ZNF541, TMT1A,
NSG2, CPN1, ZNF98, ICAM5, LRTM2, UNC13A, DRD2, TMEM179, ADGRB1, CAMKV, CCKBR, RP4-725G10.4, SGCZ, SYNGR3, IGLVI-56, C2CD5, RP11-561N12.2, RP11-22B23.1, HABP2, NPM2, INSM1, RP13-16H11.9, SV2A, YBX2, CDKN1B,
MAGEA4, CGN, DAZ2, XKR7, PLD6, DPPA5, TDRD9, NKX2-5, IGLVV-58, HGF, CTAG2, ISM2, AC005307.3, ABRACL, EXOSC5, PPY2P, RBM38, AC255093.2, MZT1, SYK, PCDHA13, MFNG, RP11-529A4.12, MYRF, HNF1A,
OLIG2, MEST, AC104073.1, XK, HOXC11, RGS2, MAGEC2, MIR9-1HG, RCOR2, CPSF4, GTF2IP4, SOSTDC1, RALGPS2, MUC13, STMN1, ATP1A3, ALDH5A1, ZNF723, HBE1, NOXO1, NDUFB8, AC255093.1, CGB1, GPR37, SPINK1,
KREMEN2, KCNS1, DPEP3, NUS1P2, ELOVL4, CACNA1B, CALM3, TPTE, TRAPPC6A, RBMY1B, MTATP6P7, PBLD, SPDYC, SLC25A3, PSD2, UBTFL1, ZNF676, TPM3P6, TMED4, HSPD1P18, HAGHL, TOMM20, AGRP, C12orf56, HAO1,
C5, PLEKHJ1, H2AZ2, CCDC74A, TMPO, DDX12P, KNOP1P5, GABRA1, FEM1AP1, STARD3NL, CTD-2005D20.1, TM6SF2, EZHIP, ITPA, LSM7, HMX2, BAX, SERPINA7, CA11, MSI1, PWWP3B, CYP2C8, SINHCAF, CSRNP2, RBMY1HP,
UNC79, CTB-60B18.6, SCGN, PLA2G4A, MAGEB2, VWDE, RP11-763B22.7, PUS7, LOC102724560, COL9A3, PTMAP5, PIK3R5, TIMCCP1, TRGV9, PHB2, VN1R87P, CTD-2545M3.6, ADSS1, PTH2, HSPB1, LBR, SULT4A1, DBX2, PAFAH1B3, VGF,
SNRPA, KIF22, STMN3, DNAAF5, FOXO1B, SGK2, FEM1AP2, REPS1, PACSIN1, NEMP1, ZNF681, DDX11, MEN1, AP000445.1, OR2Y1, PHETA2, CNIH2, NHERF4, NEK2, NUCKS1, SUSD2, LSM5, CPLX2, IGHV7-81, SOCS2P2,
UBA2, RP11-684B20.1, FAM234B, ACBD5, NUF2, LL22NC03-30E12.13, EPHA3, MCM7, RP11-187C18.3, CDK4, HNRNPA1, UNC93B1, KNOP1P3, RPL12, IRX3, KRAS, PCDHB8, LDHB, NDUFA5, RASGEF1A, WDR17, RAB11FIP4, OR13A1, SNAP91, AKAP9
